Set: TG(16:1(9Z)/18:3(6Z,9Z,12Z)/22:6(4Z,7Z,10Z,13Z,16Z,19Z))
Species: Homo sapiens
Database: Harmonizome dataset HMDB Metabolites of Enzymes
Link: http://www.hmdb.ca/metabolites/HMDB48785
Set type: metabolite
Association: protein-metabolite associations by manual literature curation
Measurement: association by literature curation

Genes (34):
- CD36 (CD36 molecule (CD36 blood group))
- DGAT2 (diacylglycerol O-acyltransferase 2)
- APOA1 (apolipoprotein A1)
- PNLIPRP2 (pancreatic lipase related protein 2 (gene/pseudogene))
- PLB1 (phospholipase B1)
- LPL (lipoprotein lipase)
- APOE (apolipoprotein E)
- LIPC (lipase C, hepatic type)
- P4HB (prolyl 4-hydroxylase subunit beta)
- CPT1A (carnitine palmitoyltransferase 1A)
- PNLIPRP1 (pancreatic lipase related protein 1)
- CPT2 (carnitine palmitoyltransferase 2)
- CETP (cholesteryl ester transfer protein)
- MTTP (microsomal triglyceride transfer protein)
- CEL (carboxyl ester lipase)
- MOGAT2 (monoacylglycerol O-acyltransferase 2)
- CPT1B (carnitine palmitoyltransferase 1B)
- LIPG (lipase G, endothelial type)
- PNPLA4 (patatin like domain 4, phospholipase and triacylglycerol lipase)
- LIPA (lipase A, lysosomal acid type)
- APOB (apolipoprotein B)
- MGLL (monoglyceride lipase)
- DGAT1 (diacylglycerol O-acyltransferase 1)
- MOGAT3 (monoacylglycerol O-acyltransferase 3)
- APOA5 (apolipoprotein A5)
- APOA4 (apolipoprotein A4)
- APOC3 (apolipoprotein C3)
- MOGAT1 (monoacylglycerol O-acyltransferase 1)
- LIPE (lipase E, hormone sensitive type)
- CES1 (carboxylesterase 1)
- SLC27A1 (solute carrier family 27 member 1)
- PNPLA3 (patatin like domain 3, 1-acylglycerol-3-phosphate O-acyltransferase)
- PNLIP (pancreatic lipase)
- LIPF (lipase F, gastric type)
